Organism: Homo sapiens
Source: Human Phenotype Ontology gene annotations

Genes with this phenotype in their diseases (1):
- GCDH (glutaryl-CoA dehydrogenase): Glutaryl-CoA dehydrogenase deficiency (ORPHA:25, frequent)

Phenotype: Pallidal degeneration
Neurodegeneration involving the globus pallidus,a part of the basal ganglia that is involved in the regulation of voluntary movement.
Identifier: HP:0007132
Parent terms: is a Abnormal globus pallidus morphology; is a Subcortical cerebral atrophy
